Signature: Leukemia_Bal05_12genes
Species: Homo sapiens
Database: GeneSigDB
Description: Table 8 Genes uniquely expressed in acutely HTLV-1 transformed B1 and C5 cells
Tissue: Leukemia
Study organism: Human
Platform: Custom cDNA Array
Source paper: PMID 15896717, Table81

Genes (12):
AURKA, BCL2, BCL2L1, BIRC3, BNIP3, CDKN2A, CFLAR, FASTKD4, MALT1, NCAPH, PARP1, RECQL
